Organism: Homo sapiens
Source: miEAA, GO Annotations indirect mature

microRNAs (133):
hsa-miR-100-5p, hsa-miR-103a-3p, hsa-miR-1227-3p, hsa-miR-1231, hsa-miR-124-3p, hsa-miR-1260b, hsa-miR-1262, hsa-miR-1277-5p, hsa-miR-1299, hsa-miR-1301-3p, hsa-miR-130a-3p, hsa-miR-130b-3p, hsa-miR-139-5p, hsa-miR-144-3p, hsa-miR-148a-3p, hsa-miR-148b-3p, hsa-miR-149-5p, hsa-miR-151a-5p, hsa-miR-152-3p, hsa-miR-155-5p, hsa-miR-15a-5p, hsa-miR-15b-5p, hsa-miR-16-2-3p, hsa-miR-16-5p, hsa-miR-17-5p,
hsa-miR-183-5p, hsa-miR-186-5p, hsa-miR-18a-5p, hsa-miR-190a-3p, hsa-miR-1914-5p, hsa-miR-193b-3p, hsa-miR-195-3p, hsa-miR-208a-5p, hsa-miR-208b-5p, hsa-miR-221-3p, hsa-miR-23a-3p, hsa-miR-23b-3p, hsa-miR-26a-5p, hsa-miR-26b-5p, hsa-miR-27b-5p, hsa-miR-29a-3p, hsa-miR-301a-3p, hsa-miR-301b-3p, hsa-miR-30e-5p, hsa-miR-3125, hsa-miR-3127-3p, hsa-miR-3148, hsa-miR-32-5p, hsa-miR-320a-3p, hsa-miR-320b,
hsa-miR-323a-3p, hsa-miR-324-3p, hsa-miR-329-3p, hsa-miR-330-5p, hsa-miR-331-3p, hsa-miR-342-3p, hsa-miR-34a-5p, hsa-miR-34c-3p, hsa-miR-362-3p, hsa-miR-3646, hsa-miR-3658, hsa-miR-3663-3p, hsa-miR-3666, hsa-miR-3671, hsa-miR-378a-3p, hsa-miR-3916, hsa-miR-3925-3p, hsa-miR-3941, hsa-miR-3942-3p, hsa-miR-409-5p, hsa-miR-4252, hsa-miR-4275, hsa-miR-4276, hsa-miR-4295, hsa-miR-4481,
hsa-miR-454-3p, hsa-miR-455-3p, hsa-miR-4640-5p, hsa-miR-4693-3p, hsa-miR-4701-3p, hsa-miR-4712-3p, hsa-miR-4712-5p, hsa-miR-4726-5p, hsa-miR-4728-3p, hsa-miR-4745-5p, hsa-miR-4789-3p, hsa-miR-4789-5p, hsa-miR-4793-3p, hsa-miR-4795-3p, hsa-miR-5011-5p, hsa-miR-505-3p, hsa-miR-508-5p, hsa-miR-5100, hsa-miR-5195-5p, hsa-miR-5197-3p, hsa-miR-539-5p, hsa-miR-548c-3p, hsa-miR-556-5p, hsa-miR-5680, hsa-miR-5700,
hsa-miR-598-3p, hsa-miR-603, hsa-miR-607, hsa-miR-6124, hsa-miR-6128, hsa-miR-615-3p, hsa-miR-625-3p, hsa-miR-6508-3p, hsa-miR-6512-3p, hsa-miR-6516-5p, hsa-miR-652-3p, hsa-miR-661, hsa-miR-6720-5p, hsa-miR-6733-3p, hsa-miR-6736-5p, hsa-miR-6742-3p, hsa-miR-6756-3p, hsa-miR-676-5p, hsa-miR-6776-5p, hsa-miR-6849-3p, hsa-miR-6859-5p, hsa-miR-766-3p, hsa-miR-770-5p, hsa-miR-7703, hsa-miR-8075,
hsa-miR-8084, hsa-miR-8485, hsa-miR-875-3p, hsa-miR-877-3p, hsa-miR-892c-5p, hsa-miR-92a-3p, hsa-miR-93-5p, hsa-miR-935

microRNA set: chaperonin-containing T-complex (GO:0005832)
